status asthmaticus
Danio rerio, Alliance of Genome Resources disease annotations

An acute asthma that is characterized by an acute episode with a progressive severity that is poorly responsive to standard therapeutic measures, regardless of disease severity or phenotypic variant.

Identifier: DOID:9362
Synonyms: Asthmatic Crises; Asthmatic Crisis; Asthmatic Shock; Asthmatic Shocks; asthma with status asthmaticus; severe asthma attack
Parent terms: is a acute asthma
Evidence codes: IEA electronic annotation

Associated genes (3):
- epx (eosinophil peroxidase): marker via orthology, IEA based on MPO (Hsa)
- mpx (myeloid-specific peroxidase): marker via orthology, IEA based on MPO (Hsa)
- il1b (interleukin 1, beta): marker via orthology, IEA based on IL1B (Hsa)
